# congenital disorder of glycosylation type IIh

Organism: Drosophila melanogaster
Source: Alliance of Genome Resources disease annotations
Evidence codes: IEA electronic annotation

A congenital disorder of glycosylation type II that has material basis in a mutation of the COG8 gene on chromosome 16q22.1.

Associated genes (1):
- Cog8 (Component of oligomeric golgi complex 8): implicated via orthology, IEA based on COG8 (Hsa)

Identifier: DOID:0070260
Synonyms: carbohydrate deficient glycoprotein syndrome type IIh; CDG2H; CDG IIh; CDGIIH; CDG IIIH; COG8-CDG
Parent terms: is a congenital disorder of glycosylation type II; is a autosomal recessive disease
